# arginine catabolic process to proline via ornithine (GO:0010121)

Organism: Homo sapiens
Source: miEAA, GO Annotations indirect mature

microRNAs (3):
hsa-miR-1-3p, hsa-miR-196a-5p, hsa-miR-99b-5p
